Organism: Homo sapiens
Source: miEAA, NPInter precursor

microRNAs (2):
hsa-mir-137, hsa-mir-421

microRNA set: NONHSAG019271
